Organism: Mus musculus
Source: MSigDB 2026.2.Mm, Mammalian Phenotype Ontology

Members (8):
- Smpd3 (sphingomyelin phosphodiesterase 3, neutral)
- Insm1 (insulinoma-associated 1)
- Pitx1 (paired-like homeodomain transcription factor 1)
- Prop1 (paired like homeodomain factor 1)
- Wnt4 (WNT family member 4)
- Pou1f1 (POU domain, class 1, transcription factor 1)
- Pitx2 (paired-like homeodomain transcription factor 2)
- Lhx3 (LIM homeobox protein 3)

Gene list: MP_DECREASED_THYROTROPH_CELL_NUMBER
reduced number of an anterior pituitary cell that produces thyroid-stimulating hormone
Exact source: MP:0008338
